# autosomal recessive nonsyndromic deafness 16

Organism: Mus musculus
Source: Alliance of Genome Resources disease annotations
Evidence codes: IEA electronic annotation; TAS traceable author statement

An autosomal recessive nonsyndromic deafness that is characterized by prelingual onset with severe to profound, stable hearing loss and has material basis in mutation in the STRC gene on chromosome 15q15.

Associated genes (1):
- Strc (stereocilin): implicated, TAS (Strc<tm1Ugds>) PMID:18849963 | implicated via orthology, IEA based on STRC (Hsa)

Identifier: DOID:0110471
Synonyms: autosomal recessive deafness 16; AUTOSOMAL RECESSIVE NONSYNDROMIC HEARING LOSS 16; DFNB16; STRC-RELATED CONDITION; STRC-RELATED DISORDERS
Parent terms: is a autosomal recessive nonsyndromic deafness
